Curated Gene Ontology annotations of one organism
Evidence codes: ISS sequence or structural similarity

myoblast migration involved in skeletal muscle regeneration (biological process, GO:0014839)
- MSTN (Growth/differentiation factor 8): involved in, ISS

negative regulation of myoblast proliferation (biological process, GO:2000818)
- MSTN: involved in, ISS
- C5IUP1 (Growth/differentiation factor 8): involved in, ISS

negative regulation of satellite cell differentiation (biological process, GO:1902725)
- MSTN: involved in, ISS
- C5IUP1: involved in, ISS

negative regulation of skeletal muscle satellite cell proliferation (biological process, GO:1902723)
- MSTN: involved in, ISS
- C5IUP1: involved in, ISS

positive regulation of lamellipodium assembly (biological process, GO:0010592)
- MSTN: involved in, ISS

positive regulation of macrophage chemotaxis (biological process, GO:0010759)
- MSTN: involved in, ISS

NADH dehydrogenase (ubiquinone) activity (molecular function, GO:0008137)
- MT-ND4L (NADH-ubiquinone oxidoreductase chain 4L): enables, ISS

copper ion binding (molecular function, GO:0005507)
- PRNP (Major prion protein): enables, ISS

identical protein binding (molecular function, GO:0042802)
- MSTN: enables, ISS

Golgi apparatus (cellular component, GO:0005794)
- PRNP: located in, ISS

extracellular region (cellular component, GO:0005576)
- MSTN: located in, ISS

membrane raft (cellular component, GO:0045121)
- PRNP: colocalizes with, ISS

mitochondrial inner membrane (cellular component, GO:0005743)
- MT-ND4L: located in, ISS
- MT-CYB (Cytochrome b): located in, ISS

plasma membrane (cellular component, GO:0005886)
- PRNP: located in, ISS
- MC1R (Melanocyte-stimulating hormone receptor): located in, ISS

respiratory chain complex I (cellular component, GO:0045271)
- MT-ND4L: part of, ISS

Organism: Vulpes lagopus
